# Primary hyperaldosteronism-seizures-neurological abnormalities syndrome

Organism: Homo sapiens
Source: Orphanet rare diseases and associated genes

A rare, genetic, neurologic disease characterized by primary hyperaldosteronism presenting with early-onset, severe hypertension, hypokalemia and neurological manifestations (including seizures, severe hypotonia, spasticity, cerebral palsy and profound developmental delay/intellectual disability).

Associated genes (1):
- CACNA1D (calcium voltage-gated channel subunit alpha1 D): disease-causing germline mutation(s) (gain of function), PMID:23913001

Identifier: ORPHA:369929
Parent terms: is a Genetic hyperaldosteronism; is a Rare surgically correctable form of primary aldosteronism
